Disease: familial hemiplegic migraine
Species: Mus musculus
Database: Alliance of Genome Resources disease annotations
Description: A migraine with aura that is characterized by temporary numbness or weakness, often affecting one side of the body (hemiparesis). Additional features of an aura can include difficulty with speech, confusion, and drowsiness.
Identifier: DOID:0060178
Synonyms: familial hemiplegic migraines
Parent terms: is a migraine with aura
Child terms with annotated genes: familial hemiplegic migraine 1 (3); familial hemiplegic migraine 2 (1); familial hemiplegic migraine 3 (1)
Evidence codes: IEA electronic annotation; TAS traceable author statement

Associated genes (7):
- Atp1a2 (ATPase, Na+/K+ transporting, alpha 2 polypeptide): implicated via orthology, IEA based on Atpα (Dme)
- Atp4a (ATPase, H+/K+ exchanging, gastric, alpha polypeptide): implicated via orthology, IEA based on Atpα (Dme)
- Atp1a1 (ATPase, Na+/K+ transporting, alpha 1 polypeptide): implicated via orthology, IEA based on Atpα (Dme)
- Cacna1a (calcium channel, voltage-dependent, P/Q type, alpha 1A subunit): implicated, TAS (Cacna1a<tm1Maag>) PMID:15003170; TAS (Cacna1a<tm1Maag>) PMID:22144569; TAS (Cacna1a<tm1Maag>) PMID:19104150; 2 more
- Atp1a3 (ATPase, Na+/K+ transporting, alpha 3 polypeptide): implicated via orthology, IEA based on Atpα (Dme)
- Atp1a4 (ATPase, Na+/K+ transporting, alpha 4 polypeptide): implicated via orthology, IEA based on Atpα (Dme)
- Atp12a (ATPase, H+/K+ transporting, nongastric, alpha polypeptide): implicated via orthology, IEA based on Atpα (Dme)

Further genes annotated to more specific terms (3):
Cacna1b, Cacna1e, Scn1a
